# protein localization to spindle pole body

Organism: Dictyostelium discoideum
Source: Gene Ontology annotations
Aspect: biological process
Evidence codes: IMP mutant phenotype

A process in which a protein is transported to, or maintained at, the spindle pole body.

Genes annotated directly (1):
- DDB_G0290509 (centrosomal protein 55 kDa): acts upstream of or within, IMP PMID:22744750

Identifier: GO:0071988
Synonyms: protein localisation to spindle pole body
Parent terms: is a protein localization to microtubule organizing center
